Organism: Homo sapiens
Source: miEAA, GO Annotations indirect mature

microRNAs (136):
- hsa-let-7b-5p
- hsa-miR-106b-5p
- hsa-miR-10a-5p
- hsa-miR-10b-5p
- hsa-miR-1227-5p
- hsa-miR-124-3p
- hsa-miR-1283
- hsa-miR-1285-3p
- hsa-miR-1292-3p
- hsa-miR-142-5p
- hsa-miR-1468-3p
- hsa-miR-147a
- hsa-miR-16-5p
- hsa-miR-17-3p
- hsa-miR-185-5p
- hsa-miR-192-5p
- hsa-miR-196a-3p
- hsa-miR-196a-5p
- hsa-miR-19a-3p
- hsa-miR-19b-3p
- hsa-miR-204-5p
- hsa-miR-21-5p
- hsa-miR-211-5p
- hsa-miR-215-5p
- hsa-miR-216a-5p
- hsa-miR-218-5p
- hsa-miR-24-1-5p
- hsa-miR-24-2-5p
- hsa-miR-26a-5p
- hsa-miR-26b-5p
- hsa-miR-302c-3p
- hsa-miR-30a-5p
- hsa-miR-30b-5p
- hsa-miR-30c-5p
- hsa-miR-30d-5p
- hsa-miR-30e-5p
- hsa-miR-3117-5p
- hsa-miR-3120-3p
- hsa-miR-3145-3p
- hsa-miR-3161
- hsa-miR-3187-5p
- hsa-miR-3190-5p
- hsa-miR-324-5p
- hsa-miR-329-5p
- hsa-miR-335-5p
- hsa-miR-339-5p
- hsa-miR-3616-3p
- hsa-miR-3620-3p
- hsa-miR-3667-3p
- hsa-miR-3680-5p
- hsa-miR-3926
- hsa-miR-3934-5p
- hsa-miR-3977
- hsa-miR-4252
- hsa-miR-4260
- hsa-miR-4306
- hsa-miR-4421
- hsa-miR-4422
- hsa-miR-4434
- hsa-miR-4464
- hsa-miR-4516
- hsa-miR-451b
- hsa-miR-4531
- hsa-miR-455-3p
- hsa-miR-4644
- hsa-miR-4684-5p
- hsa-miR-4699-3p
- hsa-miR-4748
- hsa-miR-4786-5p
- hsa-miR-4793-3p
- hsa-miR-4793-5p
- hsa-miR-4798-3p
- hsa-miR-4803
- hsa-miR-484
- hsa-miR-486-3p
- hsa-miR-501-5p
- hsa-miR-508-5p
- hsa-miR-513a-5p
- hsa-miR-5189-3p
- hsa-miR-5189-5p
- hsa-miR-5192
- hsa-miR-5196-3p
- hsa-miR-520f-3p
- hsa-miR-541-5p
- hsa-miR-548ag
- hsa-miR-548ai
- hsa-miR-548aj-5p
- hsa-miR-548at-5p
- hsa-miR-548av-3p
- hsa-miR-548aw
- hsa-miR-548ba
- hsa-miR-548c-3p
- hsa-miR-548f-5p
- hsa-miR-548g-3p
- hsa-miR-548g-5p
- hsa-miR-548s
- hsa-miR-548x-5p
- hsa-miR-552-3p
- hsa-miR-5587-5p
- hsa-miR-5590-3p
- hsa-miR-561-3p
- hsa-miR-5683
- hsa-miR-5699-3p
- hsa-miR-570-5p
- hsa-miR-5703
- hsa-miR-593-3p
- hsa-miR-599
- hsa-miR-612
- hsa-miR-615-3p
- hsa-miR-646
- hsa-miR-6512-3p
- hsa-miR-652-3p
- hsa-miR-661
- hsa-miR-6720-5p
- hsa-miR-6732-3p
- hsa-miR-6784-3p
- hsa-miR-6802-5p
- hsa-miR-6815-5p
- hsa-miR-6818-3p
- hsa-miR-6818-5p
- hsa-miR-6835-3p
- hsa-miR-6849-3p
- hsa-miR-6860
- hsa-miR-6862-3p
- hsa-miR-6865-3p
- hsa-miR-6865-5p
- hsa-miR-6867-5p
- hsa-miR-6870-3p
- hsa-miR-6880-5p
- hsa-miR-6895-3p
- hsa-miR-766-3p
- hsa-miR-7702
- hsa-miR-7703
- hsa-miR-9-3p
- hsa-miR-92a-3p
- hsa-miR-939-3p

microRNA set: fatty acid elongation, saturated fatty acid (GO:0019367)
